# regulation of tubulin deacetylation

Organism: Mus musculus
Source: Gene Ontology annotations
Aspect: biological process
Evidence codes: IGI genetic interaction; IMP mutant phenotype; ISO sequence orthology; ISS sequence or structural similarity

Any process that modulates the frequency, rate or extent of tubulin deacetylation. Tubulin deacetylation is the removal of an acetyl group from a protein amino acid.

Genes annotated directly (5):
- Kat2a (K(lysine) acetyltransferase 2A): involved in, ISO
- Tada3 (transcriptional adaptor 3): acts upstream of or within, IGI with Sirt2 PMID:20562830 | involved in, ISS; ISO
- Tada2a (transcriptional adaptor 2A): acts upstream of or within, IGI with Sirt2 PMID:20562830 | involved in, ISS; ISO
- Nek3 (NIMA (never in mitosis gene a)-related expressed kinase 3): involved in, IMP PMID:19509051
- Kat2b (K(lysine) acetyltransferase 2B): involved in, ISS

Genes annotated directly: involved in, ISS; ISO (8):
- Sgf29 (SAGA complex associated factor 29)
- Yeats2 (YEATS domain containing 2)
- Mbip (MAP3K12 binding inhibitory protein 1)
- Kat14 (lysine acetyltransferase 14)
- Ep300 (E1A binding protein p300)
- Wdr5 (WD repeat domain 5)
- Zzz3 (zinc finger, ZZ domain containing 3)
- Dr1 (down-regulator of transcription 1)

Complexes and other annotated entities (1):
- PCAF-containing ATAC complex: involved in, ISS

Further genes annotated to more specific terms (6):
Bex4, Bex6, Fry, Hdac6, Mapt, Tppp

Identifier: GO:0090043
Parent terms: is a regulation of protein deacetylation
Regulates: regulates tubulin deacetylation
Child terms with annotated genes: positive regulation of tubulin deacetylation (1); negative regulation of tubulin deacetylation (5)
